Ataxia with vitamin E deficiency
Homo sapiens, Enrichr library Rare Diseases AutoRIF ARCHS4 Predictions

Set type: genes associated with a disease
Resource: https://amp.pharm.mssm.edu/geneshot/

Genes (200):
C3, GASK1B, ALDH2, POR, NFIX, MAT1A, SDS, F2, DNAJB2, SLC25A18, C8B, F7, RP11-958N24.1, SLCO2B1, SLC2A2, TPCN1, DIO1, CTSB, UGT1A4, MTCL2, GLUD1, C8A, LDHD, ARHGEF11, GRINA,
NCOR2, NDRG2, LAMP1, MAOB, ALDH1L1, PAH, HECTD4, PLG, PIP5K1C, VTN, SLC22A1, ACP2, RP4-608O15.3, SLC38A3, APOC1, PLXNB3, ZCCHC24, PDXK, SERPINC1, TOM1L2, CLIP2, FGB, SLCO1B1, ALDH3A2, PLEKHM2,
HSD11B1, HRG, SERPINF2, ATN1, CDC42BPB, NFIC, HPN, F13B, CTIF, F12, KLF9, SDC3, BAAT, SCARB2, CYP4A22, H6PD, ORM2, SLC23A2, SULT2A1, HPR, MERTK, NAGLU, C4B, MEGF8, ANGPTL3,
CFHR5, NACC2, GYS2, FMO3, WDFY3, CD81, FETUB, DAO, APOA5, SPTAN1, NDST1, ADH1A, PKD1, SIRPA, MACF1, C2, RRBP1, GAS7, PC, CYP4A11, GNS, GRAMD1B, ATRN, SLC10A1, APOH,
APOC4-APOC2, PCSK6, MYORG, DAB2IP, TEF, C4A, ABCB4, C1R, ZSWIM8, TMT1A, ACSM2A, ORM1, NUCB1, MTSS2, CFHR2, ALDH4A1, RDH16, ARG1, CYP2D6, ADH4, HP, ABCA2, SERPING1, UGT2B4, CYP2C8,
C6, SLC22A7, UROC1, RASSF4, SERPINA4, CYP27A1, SPTBN1, ARHGEF10L, CYP2C9, VPS13D, TAT, ACSM5, PON1, GATM, PLXNB2, C1QC, RGN, APCS, SIK2, SLC12A4, ITIH4, EPHX1, PLD3, CYP8B1, CYP2E1,
AGT, STAB1, CFHR1, AMBP, TNS3, AGXT, ANG, PHLDB1, BOK, SLC26A1, LRP1, OSGIN1, NUMA1, APOE, KNG1, FAM20C, AFM, ACAP3, LAMB2, AOX1, LTBP3, TBC1D9B, HAO1, INHBC, PSAP,
HTRA1, HPX, RHOB, OTC, CNOT12, TF, HSD17B6, ITIH1, C4BPA, SAA4, PRODH2, PROC, HAO2, TNS2, HPD, DPYS, CPB2, ZBTB47, C1S, APOC2, CTSF, MST1, MBL2, CYFIP1, GJB1
